Q7YU17 (part 1 of 2)
Drosophila melanogaster, GTRD 18.06

Method: at least one ChIP-seq meta-cluster of the factor in the promoter, -1000 to +100 bp from the transcription start site

Bound genes (5819):
RtcB, REG, CG1407, PNPase, ana3, lncRNA:TS2, Ttd14, fry, snRNA:U1:95Cc, CG1513, cas, CG15343, CG42699, spdi, Fem-1, ImpL2, lncRNA:CR44633, CG4733, CG5114, CG11839, Nmda1, Gdap2, Ten-m, Incenp, CG7739,
amx, Oga, CG43137, mTor, Liprin-alpha, CR43240, CG10445, asRNA:CR44169, CG12379, CaMKI, Dic1, CG3009, Ptpmeg2, CG8399, Ldh, brat, Arpc1, Pex19, wtrw, CG7222, Hsp22, wts, lncRNA:CR44809, CG2812, Gpat4,
MCU, asRNA:CR43629, 5SrRNA:CR33419, lncRNA:CR44034, GstS1, FBgn0082953, CG43731, CG14903, Aladin, CG12081, CG1416, hng1, Syn1, Drp1, CG3764, CG33111, Dpm2, Myo81F, Nmdmc, CG9674, Hk, Rheb, CG2003, tRNA:Thr-CGT-1-2, asRNA:CR43979,
CG15365, CG15143, CG34027, snRNP-U1-70K, Rab1, CG13427, byn, lncRNA:CR46209, tRNA:Arg-ACG-1-1, CG31875, RpL12, PolZ2, Scsalpha2, CG42851, Lar, CG5180, SMC1, Pp1alpha-96A, lncRNA:CR46250, CG33144, CR33222, Ube4B, fs(1)h, CG4297, E(var)3-9,
CG2145, vir-1, asRNA:CR44382, tRNA:Met-CAT-2-1, CG9801, blot, CG31710, lncRNA:CR45293, CG31313, Rnf146, CtsL1, CG14448, Aptx, snRNA:U2:34ABa, lncRNA:CR45389, CG15528, CG8089, CG34201, ksr, CG14245, bnb, Oatp30B, sqd, mt:ori, CG9586,
CG4186, spo, l(2)k01209, Mvk, lncRNA:CR43314, COX5A, Dbp45A, CG3045, Upf2, CG14645, CG7724, CG31542, CG3557, CG34210, htl, snoRNA:Psi28S-3342, E(spl)m5-HLH, CG10512, CG9616, Snrk, sws, lncRNA:CR46267, mir-92a, Adk2, CG10802,
RnpS1, tRNA:Leu-TAA-2-1, Actbeta, CG10565, snoRNA:Psi28S-2949, CR43670, CG7655, Cdc45, CG43394, lds, SoxN, RpL11, CG5273, Glut1, Clbn, CG14036, Doc1, Rsf1, Idh3a, CG4820, CG8155, CG15625, Dora, cmet, lncRNA:CR44638,
nvy, sktl, Orct2, qsm, chif, fzy, hpo, CG45072, mtd, dar1, vari, hep, snoRNA:Me28S-A982a, neb, CG30427, CG11122, Snp, CG10428, CG8929, Nup62, CG31650, CG2202, DCP1, Dscam2, wake,
Rnf11, CG10874, ssp2, Blimp-1, CG1971, CG9008, CG42815, Mat1, Tango5, CG7369, pnr, Ptp99A, CG11779, tapas, tth, ClpP, lncRNA:CR45963, eIF3l, snoRNA:Me28S-A2113, CG11076, Dys, unc-5, CG34159, Cap-H2, FBgn0001974,
Targ2, CG10589, CG34345, Rbpn-5, CG34310, dsd, loqs, CG7966, lncRNA:CR45433, Myc, GCS1, skl, CG34355, Sec61beta, CG33995, CG30389, Ilk, Set8, Ntf-2r, pins, pon, mas, bnl, tio, CG6685,
lncRNA:CR45003, CG1662, CG9853, CG13560, lncRNA:CR46257, fkh, vex, D12, Sirt2, dila, swm, svp, CG4293, CG13603, lncRNA:CR44919, galla-1, asRNA:CR45145, CG13775, CG7564, Tim10, up, lncRNA:CR45602, sncRNA:649, CG12909, Gr5a,
CG1492, Cyp312a1, CG5888, ewg, CG30091, mir-4984, dop, inaF-D, Pvf3, ATPsyngamma, Cog4, CG34136, GATAe, CG31974, CG14787, CG8910, Npc2d, Toll-9, ABCB7, Phs, ND-15, lncRNA:CR45962, CG15642, lncRNA:CR44719, run,
CG33262, peng, tws, Yip1d1, CG3829, mia, Pfdn1, lncRNA:CR44863, CG12056, CG43321, Rab5, CG6094, Dhps, CG13690, mir-3, rump, Srp68, CG18605, trn, CAP, MED10, RpS15Ab, tRNA:Leu-CAA-2-1, CG1637, CG6023,
CG2931, lncRNA:CR44519, CG16985, CG32708, DCTN1-p150, CG15308, Lerp, ec, X11L, lncRNA:CR46336, xit, mRpL16, CG31381, Psf3, ergic53, sd, rdx, CG31279, CG3817, Txl, CG13578, CG33093, Tmhs, Myo31DF, mRpL43,
lncRNA:CR44016, Vmat, Pde8, CG15820, inv, lncRNA:CR46238, TkR86C, ko, ZnT77C, Tehao, TAF1C-like, lncRNA:CR43654, CG11597, kn, lncRNA:CR42646, CG4477, snRNA:U5:38ABa, lncRNA:CR43950, CG4751, halo, lov, CG32483, mir-982, scaRNA:PsiU5-44, CG17612,
Obp51a, FBgn0033075, dsb, Meics, lncRNA:CR43839, Dab, CG5815, Lamtor2, Prosbeta6, Arfip, CG15169, lncRNA:CR43907, CG33679, Ndf, Usp47, mir-304, CG33459, Cln3, lncRNA:CR45358, MICU1, mt:tRNA:Asp-GTC, bdwf, CG8010, CG3638, CG44290,
lncRNA:CR43706, lncRNA:CR43421, fok, eEF1gamma, MED21, term, CG11741, CG42553, nuf, lncRNA:CR43144, CG3062, lncRNA:roX1, VhaPPA1-1, Prosbeta2R2, tsh, Gnpnat, SCOT, Pepck1, tna, dpa, CG43405, CG12567, CG1074, CG31269, CG5554,
CG13751, dpr20, app, lncRNA:CR45265, crim, CG1344, Cyp6a2, Noa36, Strn-Mlck, CadN, Elba2, Ars2, CG42505, CG42540, mir-2495, mir-4942, CG12204, eg, Taz, CG31086, FBgn0038341, ap, CG7102, Kr-h2, CG3494,
ps, CG34199, Cyp6v1, CG43980, Akt, Amt, Aprt, CG1738, mRpL47, CG4041, tRNA:Ser-CGA-1-2, CG43095, plu, CG11211, TBC1D5, rin, CG14095, lncRNA:CR46220, bora, CG17528, CG3527, tRNA:Arg-TCG-2-4, CG42512, gpp, CG32163,
out, Hgsnat, Elp1, Su(dx), CG43867, lncRNA:CR44218, Rab2, cpa, CG13711, CG42748, lncRNA:CR45312, CG1578, CG13024, CG12935, FBgn0265988, Alr, tRNA:Ile-TAT-1-2, Spt-I, Acbp1, PhKgamma, Vsx1, Vps8, CG13670, Cyp6g1, CG10353,
CG31798, ArfGAP1, FBgn0265434, CG6607, sax, Rok, CG2685, snoRNA:Psi18S-525k, goe, Rtnl1, REPTOR-BP, CG7029, MEP-1, CG32299, Nup58, SecCl, FBgn0267912, RhoGEF3, Smr, Pep, Lamp1, pzg, otp, CG2225, CG5535,
Nhe2, drongo, Cnx99A, asRNA:CR44029, eIF3b, ena, Alg-2, lncRNA:CR44489, CG1116, lncRNA:CR45565, CG5653, Prosalpha5, f-cup, salm, CG14042, Ubc6, msi, Asator, Vha100-2, Bem46, CG17168, dachs, RpS23, CG6845, dikar,
dmrt99B, sina, mRpS28, egr, CG17636, Drgx, CG8372, neur, betaTub56D, FBgn0264816, FBgn0266421, CG4502, RpL8, CG4194, asRNA:CR43933, lncRNA:CR44763, CG42302, ppk29, Gnptab, CG17328, CG30036, CG13088, Chmp1, lncRNA:cherub, gprs,
Ubc2, Mat89Ba, Cyt-c-p, B4, POLDIP2, mus201, chico, beat-IIIc, noc, CG9175, pre-mod(mdg4)-E, lncRNA:CR44760, faf, lncRNA:CR45910, SNCF, CG6479, FBgn0036998, Chpf, T48, wrm1, CG16935, lncRNA:CR45197, snoRNA:Psi28S-1135a, ash1, Mal-A6,
CG5808, AnxB11, fd102C, lwr, CG3544, CG18549, Cdc37, Indy, SmE, RfC38, CG9150, lncRNA:CR45915, snoRNA:CG43051-a, l(3)73Ah, CG42674, Osi18, lncRNA:CR40341, Z600, veil, LTV1, pcs, Doc2, hoka, CG5107, CG34189,
smid, CG3156, CG3386, CG15482, Delta, asRNA:CR44340, CG7556, CG12107, RpS5a, Miga, Suv3, CG44198, Elp3, CG2200, Arf6, Pgam5, lncRNA:CR44209, asRNA:CR45135, Plzf, grh, Cdk12, tRNA:Val-AAC-2-4, sced, tRNA:Thr-CGT-1-3, Adf1,
CG5181, Vha68-3, CG5708, CG14435, CG42258, Taf4, ro, Cyp1, RpL19, Pits, CG42260, side, asRNA:CR44910, CG13494, tRNA:Pro-CGG-2-3, lncRNA:CR46077, snoRNA:83E4-5, Skel, Alms1a, CG43123, lncRNA:CR43878, dgo, snoRNA:Me28S-U3344a, Rab30, PpV,
Cdk4, lncRNA:CR45298, NetA, wgn, CG5478, CG13607, CG8860, OtopLc, Ddrgk1, eEF2, mt:ND3, CG14795, CSN3, Spn85F, CG11756, Grip163, RpL26, klu, Nacalpha, Pask, Mtpalpha, Reck, CG3776, TrpRS, TwdlN,
Egm, AdamTS-B, Vps60, CG7379, CG31358, Rpp20, Fife, nom, sicily, CG12307, ImpE3, pyx, CG13375, RtGEF, nudE, spartin, Dip-C, Cfp1, mir-1000, nac, CCKLR-17D3, Remo, CG17786, CG43448, kek4,
Pmi, CG2694, CG16700, CG4660, CG6294, PVRAP, Nedd4, SdhAL, CG3225, NijB, Agxt, Ctl1, mir-3645, ss, Tim17b, CG13454, CG33725, lncRNA:CR46084, Galphaq, CG1172, Ccz1, CG3916, CG7691, lncRNA:CR44993, CG4004,
CG8369, SamDC, IA-2, CG13926, RecQ5, AP-2sigma, slou, CG43759, CG34174, lncRNA:CR44645, asRNA:CR46105, ph-p, link, E(spl)mbeta-HLH, CG15386, CG2889, tRNA:Gly-GCC-2-1, Keap1, sima, FBgn0284250, CG1677, HtrA2, CG10333, osi, CG3698,
RpS3, CG9030, CG5828, Slu7, CG5056, lncRNA:CR45029, Fatp3, Trpgamma, lncRNA:CR45911, Ssu72, Rab26, CG5355, CG5274, CARPA, lncRNA:CR43940, Cchl, lncRNA:CR44886, pelo, Josd, FBgn0033465, Orc5, lncRNA:CR46234, exp, spas, Nepl7,
parvin, Chro, Gbs-76A, Cyp4g1, Acf, AstA-R1, Fas1, Mical, Ubi-p63E, CG32437, asRNA:CR44160, CG7656, Tsr1, CG1440, gcm2, Bre1, CG32428, CG8142, brwl, Rlb1, CG13955, CG42671, tRNA:Leu-TAA-4-1, CG3253, Men,
iPLA2-VIA, CG13326, lute, Tak1, Cse1, CG32832, CG12605, Lrp4, CG31229, AMPKalpha, CG4080, CG2186, Fibp, Ip6k, HLH3B, Nse4, snoRNA:Me18S-A28a, E(spl)mdelta-HLH, ast, ced-6, CG5850, RpS7, Cep164, Naa40, stj,
geminin, CG12848, snoRNA:Me28S-C3420b, PH4alphaPV, Nasp, CG3635, eIF2alpha, CG9849, CG8360, Mkk4, CG3436, CG15312, CG7294, CG34447, SCAR, RhoGAP71E, Phf7, Bro, CG3862, CG13288, CDase, tex, Pvr, dan, CG13218,
bys, Sr-CI, CG13204, Patronin, CG9426, CG6424, l(2)37Bb, Trim9, Sec16, Scr, uzip, stck, Fim, lncRNA:iab4, CG43689, CG17600, msb1l, CG11983, mlt, ome, CG11112, msn, Mcm2, Aatf, fliI,
RpL31, lncRNA:CR45916, in, NaCP60E, AstC-R1, CG9899, CG7156, orion, LRR, RIOK2, CG7970, Nup75, CG15536, Caper, myd, 14-3-3epsilon, CG9331, CG3085, lncRNA:CR42746, lncRNA:CR44331, wde, CG7702, asRNA:CR46068, Pak, CG43245,
ATP8A, CR41423, CG2100, Sbds, CG10283, CG13465, Sos, Pi3K68D, CG7601, Tom, CG9215, lncRNA:CR43686, Sf3b6, qkr58E-3, l(2)SH0834, Dfd, snRNA:U2:34ABb, Nmnat, CG44422, CG3081, Fer1, Snx3, Tmtc3, RpL17, CG6180,
l(1)G0469, Mob4, Swip-1, AspRS, lncRNA:CR45345, Tim17a2, janA, CG4927, ND-39, l(2)k14505, l(2)k10201, RpL28, CG43915, tay, nht, CG32695, Wdr33, sncRNA:438, mim, nop5, CG32147, RpL7-like, CG10588, mt:tRNA:Gly-TCC, lncRNA:CR45266,
lncRNA:marge, CG7239, squ, lncRNA:Hsromega, CG43400, salr, CG15356, CG13484, lncRNA:CR44718, Cib2, CG12490, RpL37A, Wnt5, CG10508, asRNA:CR44653, CG9512, Zpr1, CG13562, Sik3, FBgn0259822, hth, asRNA:CR44907, Mms19, lncRNA:CR42549, CR44383,
Spase22-23, slo, CG8654, CG46304, Sulf1, dob, VhaAC45, Tctp, Rox8, Cyp6a19, CG14191, Ttc7, CG5767, CG15431, nudC, lncRNA:CR45950, CG13272, CG8665, dsx, Syt1, RpS4, Apc, snoRNA:Psi18S-1377a, promL, EDTP,
Mul1, VepD, CG16863, Dad1, ver, mmy, CG12824, E(spl)m2-BFM, Neu2, snoRNA:Me28S-G980, CG4360, Acox3, Rab7, CG15120, snRNA:U1:95Cb, CG11700, rib, m-cup, l(2)efl, snoRNA:Or-aca5, CG5359, lncRNA:CR45220, AIMP1, Det, snoRNA:Psi28S-1175c,
CG7110, Ir7g, CG6026, nst, snoRNA:Psi28S-1135c, Idh, lncRNA:CR46130, Slmap, CG32461, ArfGAP3, CG2852, dpr8, ACOX1, rg, lncRNA:CR43705, Nt5a, lncRNA:CR43958, Golgin245, asRNA:CR43833, stau, Lsd-1, FBgn0027341, CG9254, clu, lbk,
gro, FBgn0026370, mir-2c, Elys, Zmynd8, CG6179, Larp7, lncRNA:CR44573, Dhc64C, Gp150, mri, asRNA:CR46246, Rb97D, CG8773, CG3625, lncRNA:CR44621, lncRNA:CR44762, CG11456, CG9825, NetB, HGTX, abs, CG14545, CG5800, CG45676,
Atg13, Edg84A, Trxr1, CG11825, smp-30, drl, senju, hrg, Fas3, ATP6AP2, CG15916, unc, tud, lncRNA:CR44316, Hacl, CG14325, CG12010, Sema2b, mRpL19, Tango2, CG44088, PSMG1, Sps2, Dyrk3, upd2,
Pif1, lncRNA:CR44022, RpL36, CG46313, eya, mir-9388, tacc, ODA-Dnal1, ds, stv, lncRNA:CR45363, Prosap, lncRNA:CR45187, cic, vlc, CAH5, CG5913, CG5895, Septin2, CG9386, par-1, CG5946, Ptpa, CG13014, fln,
wb, indra, lncRNA:CR46003, mRpL41, CG14879, AstC-R2, CG17834, csw, CG33474, snRNA:U7, gzl, CG42524, Cadps, ci, tRNA:Ala-TGC-1-1, bs, CG6753, ATPCL, Gart, tRNA:Lys-CTT-1-8, Itpr, CG4611, kek5, CG8833, TTLL1A,
WASp, CG14130, CG32638, CG33217, PHDP, Nepl8, Mettl3, RasGAP1, unc-104, ix, lncRNA:CR45248, Spn43Ad, mats, lncRNA:CR45725, snRNA:U2:38ABb, mir-13b-1, MCPH1, Axs, HmgD, CG8034, asRNA:CR46262, Pcyt1, NAT1, CG12093, lncRNA:CR43870,
yps, lncRNA:CR45258, Ipk1, lncRNA:CR44074, lncRNA:CR43302, Orai, CG34025, CG32814, CG7985, CG33672, CG31266, CG7457, Cox11, CG8119, Act5C, CG14907, CG32809, CG14207, CG4770, Snx27, sofe, Brd7-9, bam, PEK, ND-B18,
gw, CG8507, Pex5, wap, CG11699, UQCR-C2, Mtpbeta, Rca1, spi, tRNA:Asn-GTT-1-6, CG1907, CG7627, Tim17b1, Ufl1, G9a, CG7059, RpL18A, Bub3, CG11836, CG42268, CG3407, CG10866, IleRS, CG42238, AstC,
lncRNA:CR44770, CG11275, His3.3A, Eip75B, TwdlR, CG15429, CG13894, BBS1, lncRNA:CR45906, Sara, Scgdelta, CG2611, CG34423, CG11413, Baldspot, Nmdar2, CG10730, beat-VI, CG18540, CG8173, Cyp12c1, Dpit47, msps, PolI, CdGAPr,
CG34132, RpL39, Atg18a, CG8939, CG8204, lncRNA:CR44689, CG4199, RpL5, CG3294, snoRNA:Psi18S-1820, lncRNA:CR44918, lectin-21Cb, CG33777, mGluR, SP555, Wnk, nSyb, CG31760, CG31751, Galk, CG11437, CG16812, CG12547, Vps16A, asRNA:CR45600,
pasi1, wg, MagR, asRNA:CR45800, Hydr1, CR43211, OstDelta, lncRNA:CR43280, enc, mir-4981, Prosalpha7, CG16903, CG14610, RASSF8, Glut4EF, sv, spel1, CG42371, Lsm12a, MESR3, CG43191, CG30471, CG18170, Patj, Dhpr,
CG12929, CG13895, Tom20, Mid1, mt:lrRNA, Lsp1gamma, nolo, Mhcl, CG11593, mxc, par-6, CG7791, CG7692, snoRNA:Psi28S-2444, TM9SF4, pre-mod(mdg4)-W, Ald2, HDAC1, B52, sty, hog, CG43658, tld, HINT1, Ubc84D,
CG2519, Jon99Cii, PGRP-LD, DIP-theta, Hph, CG13713, CG16868, CG15258, CG7080, Acn, CG43094, beta-PheRS, CG9399, CG8818, Thor, CG5961, mRpL14, CG14135, tank, Hmg-2, Apl, ldbr, Sans, Dad, CG44242,
Osi17, myo, CG9067, tRNA:Lys-CTT-1-3, asRNA:CR45621, flw, Menl-2, CG8003, CG3408, Tis11, cype, CG42637, Dcp-1, CG14194, pre-mod(mdg4)-U, Fpps, CG14694, Trm7-34, Xrp1, asRNA:CR31144, CG13590, Spc25, LPCAT, kug, CG13392,
wrd, 128up, tRNA:Lys-CTT-1-13, Acer, Vm32E, sens-2, Tbp, qkr58E-1, otk2, CG12768, robl, Tfb4, epsilonCOP, TTLL6B, CG13630, Pdrg1, Ythdc1, lncRNA:CR44450, sosie, Nadk1a, CG15579, CG43659, Polr1H, asRNA:CR44375, pim,
CG43070, tRNA:Ala-AGC-2-8, CG34149, mEFTs, SmF, Tapdelta, Zyx, tRNA:Asn-GTT-1-1, Ilp6, RpS14a, CSN5, CG18132, CG44774, CG17660, CG11927, CG18190, Ilp4, OSCP1, MED26, Secp43, slim, Tpst, Pgi, His3.3B, Jon25Bi,
lncRNA:CR45667, nej, HERC2, CG45069, Ppt2, CG2921, EMC4, Pp4-19C, CG14073, CG18661, Ptpmeg, D2hgdh, lncRNA:CR44773, lncRNA:CR43859, CG8389, CG17344, MFS17, Klp68D, Cbl, SCAP, Pgk, CG14053, fand, ND-18, Kdm5,
Cph, PolQ, fd59A, CG32269, 5SrRNA:CR33418, asRNA:CR44996, tRNA:Ala-AGC-2-9, ssh, CG13501, Pstk, mt:tRNA:His-GTG, Dp, asRNA:CR43809, CG5910, CkIIalpha, Rpn6, Phax, AANATL4, CG31041, MED6, Ak6, Sf3b5, Vps28, CG32772, Gr59e,
eIF1, CG11362, CG9536, CG16813, SdhB, lncRNA:CR43785, CG13358, obst-G, CG18180, CG32053, lva, Spn, klg, CG43131, CG12511, CG6983, CG9154, CG13365, Nf-YA, mfrn, Epac, CG12971, CG12112, CG14647, Got1,
snoRNA:Psi18S-920, CR43671, CG18745, su(f), Atu, ZC3H3, tRNA:Ile-AAT-1-6, lic, CG15153, Antp, Fic, krz, CG13022, crc, CG16719, ZnT35C, mRpL53, tal-1A, Ndae1, CG4497, Mys45A, Atxn7, Traf4, CG14491, lncRNA:CR45920,
velo, SC35, CG5199, CG42382, Syb, Plod, CG5339, Dph1, CheB93a, dpr2, odd, Sting, wdb, Cpsf100, Mgat1, lectin-22C, rod, CG33767, Trf4-1, lncRNA:CR43802, GstO1, CG13074, CG43317, pea, CG46280,
CAH7, ATPsynB, CG34033, CG31407, twi, Orc4, bves, AOX4, CR43142, CG32447, GlcAT-S, mir-13a, snoRNA:Me28S-G2017, mt:tRNA:Tyr-GTA, lncRNA:CR43285, CG16998, Ubqn, Prosbeta7, Clamp, CycB3, CG43163, CR15345, SF1, H, Orc6,
CG11052, Nep7, CG4424, lncRNA:CR43973, inaF-C, CG9135, Git, CG15818, CG31997, CG14915, lncRNA:CR44917, beat-IIIb, snoRNA:Me18S-U1356a, NSD, CG10171, CG32536, Cep89, CG32537, Rab6, IntS8, SIFaR, CG14965, CG34376, RpL41, Tbce,
LanA, igl, Cp190, COX7C, RpL13, Toll-7, BNIP3, CG43445, gol, Claspin, Pif1A, CG11970, Ank2, gdl, CG4250, snoRNA:CG32479-a, CG1663, Diap1, Lk6, Plp, CG6550, CG32280, tRNA:Ile-AAT-2-1Psi, lncRNA:CR45624, ArgRS-m,
Nxf3, larp, snRNA:U5:38ABb, lncRNA:CR44330, tRNA:Val-CAC-2-5, PGAP1, CG8708, Sfmbt, EMC6, EloC, CG9992, RpL18, Ten-a, TTLL5, Klp3A, CG14609, sun, Tango11, CG3040, B-H2, CG8908, CG12121, CG5004, Tsp42Ek, lncRNA:CR44048,
Vta1, mi, wech, MKP-4, AOX1, mt:tRNA:Ser-GCT, lncRNA:CR43974, lncRNA:CR30055, Exo70, scaRNA:MeU5-C46, CG15252, CtIP, CG11885, CG12708, lncRNA:CR45529, SA2, boss, CG34116, NaPi-T, CG1354, l(3)neo38, ND-B15, Oseg6, CG2712, sprt,
CG34266, CG13868, CG45603, Sfp26Ad, raskol, GstD11, mEFTu1, pita, olf413, Smg5, CG31064, lncRNA:CR45685, CG32305, c12.2, pre-mod(mdg4)-X, asRNA:CR44019, CG10208, Gr39a, Cdep, CG14253, MESK2, UBL3, lncRNA:CR43258, Myb, NitFhit,
Sac1, CG7332, lncRNA:CR46056, tRNA:Val-TAC-1-1, Nup205, CG9458, Eaat2, thr, Sgs3, Tango8, Dll, RpL15, CG10859, dnt, l(2)k09913, Cpr, Brms1, CG12795, RhoBTB, CG16779, CRIF, CG11113, eIF6, CG31626, dbo,
Mco3, Su(var)2-HP2, CG3626, CG31913, CG8093, pre-mod(mdg4)-C, eIF3j, spin, RpL10Ab, CG30089, CG18213, CG33293, CG13712, EndoGI, pyr, Sgt, CG11382, asRNA:CR44137, lncRNA:CR44302, Nup93-1, lilli, robo2, tkv, ppk5, CG33159,
CG30466, JMJD4, CG3744, lncRNA:CR45937, CG30350, Eip93F, Mo25, cN-IIIB, Hsp67Ba, CG1236, CR31032, ND-B14.5A, sick, mir-9385, Prm, trol, Rbfox1, asRNA:CR45185, mrj, CG5001, htk, Cdk2, Cul5, CG17985, mir-2500,
ND-B17, psq, CG42554, CG3760, tRNA:Arg-ACG-1-2, lin, CG6465, CG12963, Rh3, alpha-Man-Ia, MED9, CG12698, Ulp1, mura, spen, otk, CG7137, CG18596, pigs, CG43184, CG1090, ERR, retm, Rpe, RNF220,
CG8677, Prps, wac, hydra, Tollo, Naa80, CG31195, glec, Trap1, CG3349, rho-5, Adk3, gukh, slv, snRNA:7SKa, Arp10, CG4570, Pih1D1, tweek, Brd8, Sam-S, lncRNA:CR44469, CG31510, FBgn0051713, nahoda,
nAChRbeta3, Dus3, Fhos, CG4174, wisp, Pxd, CG5098, tRNA:iMet-CAT-1-5, mre11, CG18273, Ibf1, ATP7, CG31446, CG46309, CG17721, lncRNA:CR44721, rdog, CG15814, tinc, Hers, drm, Eb1, lncRNA:CR45880, Coop, CG1103,
Ipo9, CG9886, Act57B, CG10516, lncRNA:CR44966, ogre, gish, Vps29, LManII, CG10466, Paris, PKD, CG42542, CG31211, tRNA:Trp-CCA-2-2, Dlg5, CG14518, MAPk-Ak2, CG40472, His1:CG33804, CG30183, lncRNA:CR45649, CG9344, CG7248, Trmt6,
CG8837, CG11035, ATPsynD, Nelf-E, Ire1, nrv2, CG7065, CG17807, RpL7A, mir-375, snoRNA:Or-aca2, eEF1alpha1, lig, CG9231, lncRNA:CR45588, Pkc98E, lncRNA:CR46030, Pis, CG18266, Xrcc2, Nup35, lncRNA:CR45526, tef, mEFG1, lncRNA:CR44265,
Pi3K21B, svr, BCAS2, CG42680, Kr, CG15646, Sarm, mir-307a, alpha-Man-IIb, CG32679, Ir7f, ATPsynO, pck, CG3632, Pfdn5, CG32847, CG13005, nsl1, CG13047, Hmx, CG32379, dsf, lncRNA:CR44713, sesB, LManIV,
wol, tyn, Polr3E, Naa20A, Hsf, Gld2, Sox14, l(2)34Fd, Uxt, CG7745, cyc, lncRNA:CR32582, rau, fs(2)ltoPP43, CG12814, lncRNA:CR44556, MED7, pit, CG12984, CG33230, CG42507, ATPsynbeta, CG13738, fal, 14-3-3zeta,
RhoGDI, CG4119, CheB42a, mRpL1, kcc, wmd, CG33286, UQCR-Q, Syx8, CG10979, PCID2, Cdc42, Pepck2, lncRNA:CR44667, MRG15, TrxT, LanB2, tRNA:Arg-TCT-1-1, trio, lncRNA:CR45805, Klp10A, CG9776, Awh, Gbeta76C, grsm,
CG10339, asRNA:CR43889, mir-4957, ND-ASHI, asRNA:ASTR, Ogdh, lncRNA:CR45221, snRNA:U1:95Ca, CG33521, CG17734, Amun, CG12426, CG45092, CG10194, CG6695, rig, CG9915, CG34228, ttk, CG10581, CG3502, Alg1, FBgn0039959, Csgalnact, CNBP,
lz, ranshi, CG5768, snRNP-U1-C, disco, ZAP3, E2f1, lncRNA:CR32730, gsb, pdm2, bif, dmpd, asRNA:CR44130, Nin, Hnf4, mRpL32, Jra, Cdc27, sw, lncRNA:CR45670, Hsp83, CG8188, Ttc19, CG16959, Cyp317a1,
lncRNA:CR45702, Nipped-B, ThrRS, wrm2, Psa, Vha13, Tsp42Ed, CheB42c, Hrb27C, CG7255, tRNA:Val-CAC-1-1, tRNA:Lys-CTT-1-7, gek, asRNA:CR45257, ppk19, CG7707, mgl, CG5783, MED15, Oatp74D, CG5776, Nop60B, kdn, lncRNA:CR33963, muc,
snoRNA:Psi28S-3436a, Gmer, ebd2, Nup54, PCB, fy, CycH, scaRNA:MeU2-G25, homer, mir-2496, Drep3, slif, Gsc, Ogg1, pps, CkIalpha, bnk, CG5292, Patr-1, lncRNA:CR43253, Sesn, Pop4, ihog, PolA1, GEFmeso,
CG31522, CG42518, CG6044, Frl, milt, erm, FucT6, Spn28Db, chic, Rgk2, tup, mof, exex, Tlk, CG45045, CG32243, FBgn0264751, Kah, asRNA:CR43480, Regnase-1, RpL37-1, lncRNA:CR43498, RnrS, elm, ncm,
Glys, CG40498, PIG-B, CG12895, kuz, CG1671, asRNA:CR43426, Rho1, Tmem131, rho-6, Smyd4-1, Cubn2, CG6891, mars, Cam, CG8611, CG10804, sand, CenB1A, Lnk, Polr2F, Cyp316a1, CG11018, Cap-G, Met,
Rab8, miple1, Hr78, CG15696, TfIIB, Tom70, asRNA:CR46093, CG15019, bou, CG15170, CG32301, Sec5, nemy, E(spl)m7-HLH, lncRNA:CR44161, CG32432, CG31926, mei-P22, dtr, vvl, CG42496, tal-AA, Ate1, Tsen2, Sf3a1,
CG5500, CG6885, prd, CG8562, CG1764, asRNA:CR45874, CG42464, kst, tRNA:Lys-TTT-1-1, asRNA:CR43472, Raf, mRpS9, CG11279, Nct, Fkbp39, Loxl1, prg, CG32813, Pex14, CG14286, MFS14, smal, GstD9, Polr2H, CG6191,
Rip11, CG1307, snoRNA:Psi28S-1180, Vml, snoRNA:Psi28S-1837b, BBS9, VhaPPA1-2, CG31809, DCTN3-p24, Pex11c, CG34265, CG13857, mbl, Rnp4F, CG2841, BBS8, mir-iab-4, CG4949, tRNA:Trp-CCA-2-4, asRNA:CR42860, CG43267, tRNA:Gly-GCC-1-7, CG8564, anne, Mppe,
Klp59C, CG13949, Art2, mir-303, CG7943, CG2187, Srrm234, Cp110, fdl, CG8839, CG8066, SmydA-7, CG1239, CG6707, cue, Chrac-16, EcR, lncRNA:CR44677, CG9948, lncRNA:CR43126, Elp6, CG16815, gt, Arl6IP1, CstF64,
CG31019, Hmu, IntS6, snoRNA:Psi28S-1060, jeb, CG31817, Dhx15, CG14440, scny, sdt, CG15594, CG13384, snRNA:U5:34A, CG12702, CG9514, Kyat, AGO2, Gr28b, CG10286, LBR, CG6678, pan, CG12576, DIP2, MED19,
bi, tRNA:Ser-TGA-2-1, Aldh-III, CG14630, Crtc, Pten, CG18081, PTPMT1, CG10151, snoRNA:Or-CD11b, Pdk1, GstE10, Asciz, Obp99a, asRNA:CR45831, E(spl)m8-HLH, lncRNA:CR45103, GAPcenA, Gtpx, lncRNA:CR44583, Cnb, aay, CG3216, robls54B, p120ctn,
ocm, CG17672, cbc, Acox57D-p, Ubi-p5E, CG12061, Drat, ldd, snRNA:U6:96Aa, CG4440, mRpS21, lncRNA:CR44730, FBgn0086081, RpS5b, CG15269, snoRNA:Me18S-U1356c, CG7131, CG10035, CG8726, Mvb12, RabGGTa, cid, PolA2, lncRNA:CR45710, CG15465,
fj, CG30287, CG10555, Msr-110, CG6013, CG2082, mir-305, Lmx1a, CG14014, Cnot4, CG32452, Rab14, Arv1, CG31998, SF2, dpr1, Herp, Akap200, lncRNA:CR43977, CG34133, trh, Hyls1, SWIP, lncRNA:CR44613, pcm,
dac, asRNA:CR43735, Septin4, eIF3f2, CG5793, eIF4A, tzn, INPP5E, CG10737, tRNA:Asp-GTC-1-9, CG31688, lncRNA:CR45204, ttm3, CG9917, RabX6, Egfrap, vri, CG41520, Tasp1, croc, lncRNA:CR45693, CycY, CG30428, polo, Fpgs2,
CG46339, tea, eIF4B, CG12942, drk, Ptx1, Ice1, BEAF-32, CG11436, GC, cdi, CG15160, CG9919, CG43108, sc, Mtap, CG10809, lncRNA:CR44764, lush, Rgl, His2Av, Taf3, Dr, CG12391, Arglu1,
Tom7, CG4374, Taf7, drd, CG34181, robo1, Chsy, CG9775, CG33703, MTF-1, scaf6, Pal1, EMC7, CG13359, FBgn0028336, dap, fax, Dek, scra, Galt, kirre, Fer1HCH, CG7341, CG1648, CG10435,
CG4049, CG14186, eEF5, CG1142, row, shg, lncRNA:CR46258, CG33107, Mapmodulin, InR, pico, pot, snoRNA:Me28S-C3420a, hts, CG11964, CkIIbeta2, dbe, Gnf1, CG12341, lncRNA:CR44991, cib, CG13671, colt, sna, Ranbp21,
lncRNA:CR43399, sei, lili, CG11975, upd1, Hsc70-4, yrt, nw, asRNA:CR45873, CG1674, zfh2, CG31606, Ucp4B, CG7231, Chchd3, mRF1, CG5021, Ir62a, snoRNA:Psi28S-3436b, CG18609, PIG-O, tRNA:Arg-TCG-2-2, Nop56, CG18870, wuho,
CG17224, Sxl, CG6951, Apt1, CG3857, CG33460, RpS26, AP-1sigma, asRNA:CR45175, CG2930, lncRNA:CR44076, CG8353, bai, Mlp60A, mir-9384, CG13101, CG30323, MED14, CG3107, asRNA:CR45895, rgr, CG34367, D, Ndc1, FBgn0030294,
CG7506, Magi, Itgbn, Rme-8, Sdc, CG2209, Dhdds, Pax, La, CG2059, tRNA:Leu-CAG-1-6, Cad86C, mAChR-A, mir-957, Neos, Pex2, Vps13, lncRNA:CR44506, Wsck, vimar, PGRP-SC2, M7BP, lncRNA:CR44687, CG30195, Vha16-4,
Cpr47Ed, lncRNA:CR46006, lncRNA:CR45169, CG5084, cad, FBgn0010812, mt:ND4L, Zif, VhaAC39-1, ase, Bruce, CG32100, lncRNA:CR44149, ct, Cont, tRNA:CR32123:Psi, Clc, Med, lncRNA:CR45201, tRNA:Ile-TAT-1-1, CG7166, Jheh3, FBgn0014002, PDZ-GEF, CG5823,
lncRNA:iab8, CG3788, Mocs2A, wapl, CG3702, Usp12-46, l(2)dtl, scaRNA:PsiU6-40, CG8032, CheA84a, Or42a, Dlc90F, ITP, g, asf1, l(3)04053, asRNA:CR44894, disp, CG16890, CG31689, ksh, CG14535, c12.1, Tim9a, Plap,
CG33981, Paf-AHalpha, CG13284, Klc, snoRNA:Me18S-C419, so, CG42676, asRNA:CR45210, CG15695, eIF3d1, lncRNA:CR45502, Ypel, CG18265, snoRNA:Psi28S-1232, msl-1, d4, eloF, snoRNA:SC35-b, Prosbeta1, Sox102F, Or56a, Pgant7, CSN1a, CG5902, CG16888,
mey, Mccc1, RpS28b, snoRNA:Psi18S-1854a, FBgn0259196, lncRNA:CR44999, CheB38c, CG45263, CG17026, insc, Mekk1, Ssl2, CG3842, CG15480, CG12811, LeuRS, CG3337, lncRNA:CR44039, CG3437, Mpp6, FBgn0058178, SKIP, Dhc62B, spoon, Ciz1,
CG15905, CG31121, asRNA:CR45396, Lapsyn, zen, mtgo, CG42538, CG4630, Grip84, CG43376, Cyp40, RhoGAP1A, Ir60f, CG2310, Tsp39D, Axn, Or2a, twin, CG6761, CG6398, Droj2, snRNA:U6:96Ac, mrt, lncRNA:CR44731, AP-1gamma,
CG6362, CG14229, Gabat, Setx, Der-1, FBgn0259979, CG13921, Nup50, C3G, Set, CG5235, CG14711, Esp, CG32454, Hrd3, Tmf, CG15531, Atg8a, CG42497, CG30156, mamo, Ak3, comm2, ben, mir-308,
gudu, CG9609, lncRNA:CR45554, pAbp, smg, Atx-1, lncRNA:CR45242, CG5674, Trl, RabX1, GCC185, lmgB, CG15731, Lasp, RfC3, CG44837, mRpL50, Dyro, Sp1, lncRNA:CR45432, CG32152, CG11170, CenG1A, CG17177, Ilp3,
Mpcp2, CG44838, atms, lncRNA:CR43900, CG43346, snoRNA:Psi28S-3327a, sr, Osi3, Saf-B, Stam, slp1, Fdh, PRAS40, CG3097, CG2691, crol, mir-9372, smash, CG13177, DnaJ-H, ltl, CG13919, Zasp66, vers, Liprin-beta,
toe, ova, CG12692, mir-275, lncRNA:CR45172, Nf-YB, CG33229, tRNA:Ile-AAT-1-3, lncRNA:CR43130, CG1582, CG11601, Fadd, CG30108, pxb, btsz, Orc3, Rack1, Root, lncRNA:CR45721, CG9114, east, Kap-alpha1, CG31223, CG17129, snRNA:U2:34ABc,
CG17272, Br140, tsu, luna, RagC-D, Hsc70-2, lncRNA:CR43607, woc, Cyt-c1, CG15233, mib2, snoRNA:M, Tim9b, Mps1, Cln7, HBS1, CG3651, mt:tRNA:Ser-TGA, CR43158, edl, PDCD-5, CG5062, lncRNA:CR45464, CG12769, beta-Man,
Wnt2, lncRNA:CR45993, CG1824, RNaseMRP:RNA, Haspin, brk, Su(z)2, mub, a10, asRNA:CR45160, asRNA:CR45520, Shark, lncRNA:CR44274, lncRNA:CR46014, dpr16, TwdlL, Tmep, stg, CG18662, CG4596, Sema5c, CREG, l(3)L1231, Gint3, CR44394,
FRG1, CaMKII, PGRP-LF, Ccdc58, aux, CG10395, lncRNA:CR44283, sm, GstZ2, CG10347, lncRNA:CR43626, CG30184, Ccdc114, Brd, CG2006, Lipt2, CG3984, numb, lncRNA:noe, Buffy, Hen1, Nup37, lncRNA:CR44451, CG9727, CG34039,
Jupiter, cag, CycA, CG13192, Alp13, Osbp, Vlet, CG6511, Dic61B, Hrb98DE, CG31659, CG12182, SmydA-6, CG13995, lncRNA:CR33942, CG12783, lncRNA:CR44082, TyrRII, gogo, Sap47, AIMP3, dally, B-H1, nAChRalpha5, fab1,
Abd-B, CycE, CG31038, Sc2, lncRNA:CR46200, Prx6c, lncRNA:CR45253, twr, Mkp3, lncRNA:CR44712, tyf, CG18095, CG15533, eve, CG45086, loco, CatB, Neb-cGP, CG4741, ND-SGDH, RhoGAP19D, lncRNA:CR43356, Roc2, CG3222, Es2,
Mrtf, Apc2, emb, CG5787, snoRNA:Psi28S-1135e, CG11961, cav, CG3777, mir-1014, ninaC, CG13891, Nhe3, snoRNA:Psi28S-1175b, FBgn0004364, bab1, Poxm, Hcs, mnd, CG30048, CG17032, pths, BckdhA, S6kII, CG8520, mid,
Trpm, dbr, Pld3, CG10731, CG14995, lncRNA:CR45530, gkt, Sry-alpha, lncRNA:CR45267, btl, CG32313, AnxB9, Cnx14D, CG17490, Rubicon, wnd, DCP2, CG2887, Mrp5, Obp84a, alt, Lipt1, CG7168, CG13721, CG45218
